microRNA set: CUCACAG
Species: Gallus gallus
Database: miEAA, miRBase Seed family mature

microRNAs (1):
gga-miR-7468-5p
